Organism: Homo sapiens
Source: Enrichr library PhenGenI Association 2021
Set type: genes mapped to variants associated with a trait
Resource: https://www.ncbi.nlm.nih.gov/gap/phegeni

Genes (51):
- AHR (aryl hydrocarbon receptor)
- ARLN (allregulin)
- BCAS3 (BCAS3 microtubule associated cell migration factor)
- BDP1 (BDP1 general transcription factor IIIB subunit)
- CCND1 (cyclin D1)
- CDCA2 (cell division cycle associated 2)
- CDK5P1 (cyclin dependent kinase 5 pseudogene 1)
- CHFR (checkpoint with forkhead and ring finger domains)
- CICP17 (capicua transcriptional repressor pseudogene 17)
- CPA6 (carboxypeptidase A6)
- DNAH17 (dynein axonemal heavy chain 17)
- EBF2 (EBF transcription factor 2)
- FABP2 (fatty acid binding protein 2)
- FASLG (Fas ligand)
- FDPSP1 (farnesyl diphosphate synthase pseudogene 1)
- GOLGA3 (golgin A3)
- GPC6 (glypican 6)
- HAS2-AS1 (HAS2 antisense RNA 1)
- IFITM9P (interferon induced transmembrane protein 9 pseudogene)
- IPMK (inositol polyphosphate multikinase)
- IRX2-DT (IRX2 divergent transcript)
- JRKL-AS1 (JRKL antisense RNA 1)
- KATNAL2 (katanin catalytic subunit A1 like 2)
- LINC00469 (long independently transcribed non-coding RNA 469)
- LINC01019 (long independently transcribed non-coding RNA 1019)
- LOC102724443 (uncharacterized LOC102724443)
- LOC102724553 (uncharacterized LOC102724553)
- LOC102724638 (uncharacterized LOC102724638)
- MC4R (melanocortin 4 receptor)
- MEIS1 (Meis homeobox 1)
- MRPS35P3 (mitochondrial ribosomal protein S35 pseudogene 3)
- MRPS36P3 (mitochondrial ribosomal protein S36 pseudogene 3)
- OACYLP (O-acyltransferase like, pseudogene)
- PARD3B (par-3 family cell polarity regulator beta)
- PDIA5 (protein disulfide isomerase family A member 5)
- PLA2G4A (phospholipase A2 group IVA)
- POM121L12 (POM121 transmembrane nucleoporin like 12)
- PREX2 (phosphatidylinositol-3,4,5-trisphosphate dependent Rac exchange factor 2)
- RAPGEF5 (Rap guanine nucleotide exchange factor 5)
- RBFOX1 (RNA binding fox-1 homolog 1)
- RNA5SP347 (RNA, 5S ribosomal pseudogene 347)
- RPL38 (ribosomal protein L38)
- RPL7AP62 (ribosomal protein L7a pseudogene 62)
- RPS11P5 (ribosomal protein S11 pseudogene 5)
- RPS3AP49 (RPS3A pseudogene 49)
- SLC24A5 (solute carrier family 24 member 5)
- SLC25A38P1 (SLC25A38 pseudogene 1)
- SNX13 (sorting nexin 13)
- SULF1 (sulfatase 1)
- ZMIZ1 (zinc finger MIZ-type containing 1)
- ZNF532 (zinc finger protein 532)

Gene set: Triiodothyronine
